# Large Intestine-fibroblast

Organism: Homo sapiens
Source: Enrichr library Tabula Sapiens
Set type: marker genes of a cell type
Resource: https://tabula-sapiens-portal.ds.czbiohub.org/

Genes (100):
RPS28, RPS2, JUN, RPL18, MT-ND3, FTH1, C11orf96, RPS20, CEBPB, RPS16, APOE, HSP90AB1, RPS9, RPL8, DDX5, CST3, RPL6, RPS11, RPL36, RPL35A, CCL2, MT-ND4, H3-3B, MT-CO2, HSP90AA1,
RPS3A, RPS29, MT-ND2, RPL26, BTG2, RPL10A, EEF1A1, RPS4X, RPS27A, TMSB4X, RPS3, DNAJA1, RPL7A, FTL, RPS14, GSN, RPS24, RPL37, ATF3, RPS18, RPS21, S100A6, GPX3, MT-CO3, PNRC1,
RPL32, RPL34, MT2A, RPL41, EGR1, RPL37A, MT-ND1, JUND, DCN, RPS27, RPS13, IER2, PTMA, RPL39, RPL21, RPL19, RPS23, RPL12, DNAJB1, MT-CYB, RPL14, RPLP1, RPLP2, FOS, MT-CO1,
RPL11, FAU, PDK4, RPL28, MGP, TPT1, RPS8, RPS6, RPL13A, PLIN2, RPS15A, IGFBP6, RPL29, RPS19, ZFP36, RPL30, RPL18A, EIF1, RPL3, RPS15, RPL9, CEBPD, MT-ATP6, FOSB, VIM
